Organism: Escherichia coli K-12
Source: Gene Ontology annotations
Aspect: molecular function
Evidence codes: IBA biological aspect of ancestor; IEA electronic annotation; IMP mutant phenotype

Genes annotated directly (1):
- arnT (lipid IVA 4-amino-4-deoxy-L-arabinosyltransferase): enables, IMP PMID:17928292; IEA; IBA

Genes annotated directly: enables, IEA (8):
deoA, deoD, hisH, mtgA, nadC, trpD, udp, xapA

Further genes annotated to more specific terms (15):
kptA, ybiB, hpt, pyrE, hisG, upp, cobT, apt, arnC, gpt, purF, yfiH, hisF, ppnP, tgt

GO term: pentosyltransferase activity
Catalysis of the transfer of a pentosyl group from one compound (donor) to another (acceptor).
Identifier: GO:0016763
Synonyms: transferase activity, transferring pentosyl groups
Parent terms: is a glycosyltransferase activity
Child terms with annotated genes: imidazoleglycerol-phosphate synthase activity (2); ATP phosphoribosyltransferase activity (1); NAD+ poly-ADP-ribosyltransferase activity (1); amidophosphoribosyltransferase activity (1); anthranilate phosphoribosyltransferase activity (2); nicotinate-nucleotide diphosphorylase (carboxylating) activity (1); orotate phosphoribosyltransferase activity (1); purine-nucleoside phosphorylase activity (4); uracil phosphoribosyltransferase activity (1); tRNA-guanosine(34) queuine transglycosylase activity (1); nicotinate-nucleotide-dimethylbenzimidazole phosphoribosyltransferase activity (1); pyrimidine-nucleoside phosphorylase activity (3); undecaprenyl-phosphate 4-deoxy-4-formamido-L-arabinose transferase activity (1); 4-amino-4-deoxy-L-arabinose transferase activity (1); purine phosphoribosyltransferase activity (3)
